# abnormal cytokinesis during vegetative growth

Organism: Schizosaccharomyces pombe
Source: PomBase single-locus phenotype annotations

A cellular process phenotype observed in the vegetative growth phase of the life cycle in which cytokinesis is abnormal. Cytokinesis is part of the cell cycle and results in the division of the cytoplasm of a cell and its separation into two daughter cells.

Genes whose perturbation gives this phenotype (13):
- bgs1 (primary septum and spore wall linear 1,3-beta-glucan synthase catalytic subunit Bgs1): cps1-12 (unknown, microscopy) PMID:9401022
- chr4 (SEL1/TPR repeat protein1, 3-beta-glucan synthase regulatory factor Chf3/Chr4): cfh3+ (wild_type, Overexpression, microscopy) PMID:22905165
- fim1 (fimbrin): fim1+ (wild_type, Overexpression, microscopy) PMID:11694585
- gsk3 (serine/threonine protein kinase Gsk3): gsk3-Y192E (amino_acid_mutation, Overexpression, cell growth assay) PMID:8524294; gsk3-S335A (amino_acid_mutation, Overexpression, microscopy) PMID:8524294
- imp2 (F-BAR domain protein Imp2): imp2(N) (partial_amino_acid_deletion, Not assayed or wild type, microscopy) PMID:26776521; imp2(C) (partial_amino_acid_deletion, Not assayed or wild type, microscopy) PMID:26776521; imp2-lipid-7A (amino_acid_mutation, Not assayed or wild type, microscopy) PMID:26776521
- mid1 (anillin-related medial ring protein Mid1): mid1-delta::S.japonicusMid1 (other, microscopy) PMID:25866389
- myo2 (myosin II heavy chain myo2): myo2+ (wild_type, Overexpression, microscopy) PMID:9182664
- pek1 (MAP kinase kinase Pek1): pek1delta (deletion, microscopy) PMID:10365961
- pmk1 (MAP kinase Pmk1): pmk1delta (deletion, microscopy) PMID:10365961
- pub1 (HECT-type ubiquitin-protein ligase E3 Pub1): pub1delta (deletion, microscopy) PMID:18418059
- rga7 (Rho-type GTPase-activating protein Rga7): rga7(1-320) (partial_amino_acid_deletion, Not assayed or wild type, microscopy) PMID:25977474; rga7-FBD-AH1-1 (partial_amino_acid_deletion, Not assayed or wild type, microscopy) PMID:25977474; rga7-FBD-AH1-3 (partial_amino_acid_deletion, Not assayed or wild type, microscopy) PMID:25977474; 2 more
- rlc1 (myosin II regulatory light chain Rlc1): rlc1delta (deletion, microscopy) PMID:11056543
- stg1 (SM22/transgelin-like actin-modulating protein Stg1): stg1+ (wild_type, Overexpression, microscopy) PMID:16256112

Further genes annotated to more specific terms (256):
nuf2, pos1, mrc1, vps32, nup61, nbl1, pds5, cut23, rfc3, mik1, pdk1, bub1, mad2, nse6, rad24, orc2, spp1, rpa2, sld3, cds1, mto1, SPOM_SPBC1773.16C, cut8, cdc3, dim1,
cid12, cut2, adf1, blt1, hrp1, cdc15, pho7, cdt1, ssb3, rna14, spa2, hus1, rqh1, cut14, nup132, med8, erg25, cdc8, ump1, aip1, mob1, psf2, php5, cdc25, nrm1,
dam1, phx1, efr3, bqt4, cdc22, cdc10, wis1, rep1, sst4, sid1, ubr1, mcl1, spg1, ppc89, utp16, cut9, alp4, kap113, cnd2, alp1, cdc20, pka1, pmt3, cyk3, bgs4,
rad9, act1, msd1, cdc31, ubc11, pfs2, sfp1, smc6, alp13, acp2, cuf1, cdc11, mpg1, cut3, cdc2, res1, smn1, ddb1, nse5, nse3, rad31, rad3, ptp4, sid2, drc1,
top3, dfp1, cdc7, smc5, fhl1, cut15, eso1, ers1, myo52, wee1, pol1, top2, plo1, cnb1, duc1, mis4, hos2, ase1, did4, shk1, trs120, mac1, ssu72, etd1, ctr4,
ppb1, cwf15, rng2, mcm4, sbg1, cdc16, for3, vps24, swi1, mga2, atf21, prp2, rad4, ags1, naa25, pkd2, scd1, orc4, psm3, myp2, alp7, pkl1, lem2, nbs1, zfs1,
nuc2, rad17, nda3, pxl1, vps28, rng3, par1, amo1, rad26, pic1, hsk1, cbf11, pab1, sid4, crb2, gef2, rfc2, alp14, orc1, pom2, ubc4, cbf12, cut1, imp1, toe2,
cdc18, cdc4, cut7, chk1, smi1, its3, nse2, prp16, sds23, myo51, pcn1, tel2, arp3, myo1, hus5, cut4, art1, vps25, clp1, mph1, nur1, cdt2, cut20, deb1, cdc48,
wdr70, cut6, skp1, orc5, dma1, sfc2, nak1, fkh2, mde4, int6, spc34, alp6, gtb1, cwh43, fas2, spp2, toe4, sak1, zas1, ssb1, plb1, hcn1, rho4, cut12, pch1,
med1, sec3, cut11, pof3, rad60, klp3, chs2, byr4, rng8, ams2, cdc6, crm1, rho1, fic1, cdc12, ark1, rad21, SPOM_SPBC56F2.05C, alp21, liz1, rad1, nse1, mep33, bir1, hpz1,
rad50, gef1, ain1, map1, nup40, wsp1

Identifier: FYPO:0000032
Synonyms: abnormal cell cycle cytokinesis; abnormal mitotic cytokinesis; cytokinesis defects
Parent terms: is a abnormal cell division during vegetative growth
Child terms with annotated genes: abnormal actomyosin contractile ring localization (1); abnormal septum assembly (224); abnormal actomyosin contractile ring assembly (31); abnormal actomyosin contractile ring actin filament organization (7); abnormal actomyosin contractile ring myosin filament organization (2); abolished cytokinesis (21); decreased cytokinesis (1); decreased rate of cytokinesis (24); delayed onset of cytokinesis (4); abnormal actomyosin contractile ring contraction (46); premature actomyosin contractile ring disassembly (16); abnormal actomyosin contractile ring disassembly (11); decreased medial cortical node movement during contractile ring assembly (1); abnormal medial cortical node condensation (2); increased rate of cytokinesis (6); cytokinesis in presence of assembled mitotic spindle (1); actomyosin contractile ring sliding (8)
